Orf virus ORF101 RNA polymerase subunit RPO132
Homo sapiens, Enrichr library Virus-Host PPI P-HIPSTer 2020

Set type: human proteins that interact, or are predicted to interact, with a virus or viral protein
Resource: http://phipster.org/

Genes (12):
PCNA POLR2J POLR2J2 POLR2L POLR3A SFN YWHAB YWHAE YWHAG YWHAH YWHAQ YWHAZ
